protein localization to centrosome
Bos taurus, Gene Ontology annotations

A process in which a protein is transported to, or maintained at, the centrosome.

Identifier: GO:0071539
Synonyms: protein localisation to centrosome
Parent terms: is a protein localization to microtubule organizing center
Child terms with annotated genes: protein localization to centriolar satellite (1)
Aspect: biological process
Evidence codes: IBA biological aspect of ancestor; IEA electronic annotation; ISS sequence or structural similarity

Genes annotated directly (5):
- C2CD3 (C2 domain containing 3 centriole elongation regulator): involved in, IBA; IEA
- SNX10 (sorting nexin 10): involved in, ISS
- STIL (STIL centriolar assembly protein): involved in, IBA
- KIAA0753 (KIAA0753): involved in, IBA; IEA
- PCM1 (pericentriolar material 1): involved in, IEA; IBA

Genes annotated directly: involved in, IEA (7):
- CEP131 (centrosomal protein 131)
- CEP250 (centrosomal protein 250)
- CEP350 (centrosomal protein 350)
- CEP78 (centrosomal protein 78)
- SEH1L (SEH1 like nucleoporin)
- SPAG5 (sperm associated antigen 5)
- TRIM69 (tripartite motif containing 69)

Further genes annotated to more specific terms (1):
- LRRC45 (leucine rich repeat containing 45)
